Organism: Homo sapiens
Source: Harmonizome dataset Reactome Pathways 2024
Set type: pathway
Association: protein-pathway associations from curated pathways
Measurement: association by literature curation

Genes (41):
- XPA (XPA, DNA damage recognition and repair factor)
- RFC4 (replication factor C subunit 4)
- ERCC5 (ERCC excision repair 5, endonuclease)
- UBC (ubiquitin C)
- PCNA (proliferating cell nuclear antigen)
- CHD1L (chromodomain helicase DNA binding protein 1 like)
- RPA3 (replication protein A3)
- RFC5 (replication factor C subunit 5)
- PARP2 (poly(ADP-ribose) polymerase 2)
- GTF2H3 (general transcription factor IIH subunit 3)
- RPA2 (replication protein A2)
- DDB1 (damage specific DNA binding protein 1)
- GTF2H4 (general transcription factor IIH subunit 4)
- GTF2H1 (general transcription factor IIH subunit 1)
- UBA52 (ubiquitin A-52 residue ribosomal protein fusion product 1)
- CUL4A (cullin 4A)
- POLE (DNA polymerase epsilon, catalytic subunit)
- POLE2 (DNA polymerase epsilon 2, accessory subunit)
- GTF2H2 (general transcription factor IIH subunit 2)
- ERCC3 (ERCC excision repair 3, TFIIH core complex helicase subunit)
- ERCC1 (ERCC excision repair 1, endonuclease non-catalytic subunit)
- ERCC2 (ERCC excision repair 2, TFIIH core complex helicase subunit)
- RPS27A (ribosomal protein S27a)
- POLE4 (DNA polymerase epsilon 4, accessory subunit)
- GTF2H5 (general transcription factor IIH subunit 5)
- POLE3 (DNA polymerase epsilon 3, accessory subunit)
- RFC3 (replication factor C subunit 3)
- ERCC4 (ERCC excision repair 4, endonuclease catalytic subunit)
- UBB (ubiquitin B)
- POLD2 (DNA polymerase delta 2, accessory subunit)
- POLD1 (DNA polymerase delta 1, catalytic subunit)
- RBX1 (ring-box 1)
- RFC1 (replication factor C subunit 1)
- RFC2 (replication factor C subunit 2)
- DDB2 (damage specific DNA binding protein 2)
- PARP1 (poly(ADP-ribose) polymerase 1)
- CUL4B (cullin 4B)
- POLD3 (DNA polymerase delta 3, accessory subunit)
- POLD4 (DNA polymerase delta 4, accessory subunit)
- RPA1 (replication protein A1)
- POLK (DNA polymerase kappa)

Gene list: Dual Incision in GG-NER
Link: https://reactome.org/PathwayBrowser/#/R-HSA-5696400
